# combined oxidative phosphorylation deficiency 8

Organism: Homo sapiens
Source: Rat Genome Database disease ontology annotations
Evidence codes: IAGP association of genotype and phenotype

A combined oxidative phosphorylation deficiency characterized by lethal infantile hypertrophic cardiomyopathy and in some cases subtle skeletal muscle and brain involvement that has material basis in homozygous or compound heterozygous mutation in the AARS2 gene on chromosome 6p21.1.

Genes annotated directly (1):
- AARS2 (alanyl-tRNA synthetase 2, mitochondrial): IAGP from ClinVar; IAGP from OMIM; IAGP from ClinVar PMID:16199547; 4 more

Identifier: DOID:0111479
Synonyms: COMBINED OXIDATIVE PHOSPHORYLATION DEFECT TYPE 8; COXPD8; fatal infantile mitochondrial cardiomyopathy; hypertrophic mitochondrial cardiomyopathy, fatal infantile
Parent terms: is a autosomal recessive disease; is a combined oxidative phosphorylation deficiency
